cell body rind of adult lobula plate
Drosophila melanogaster, FlyBase phenotype annotations (phenotypic class, or the anatomical structure affected)

Region of the adult brain cell body rind that overlies the lobula plate.

Identifier: FBbt:00001948
Synonyms: cortex of lobula plate; lobula plate cortex; rLOP
Parent terms: is a cell body rind region; part of cell body rind of adult optic lobe

Genes whose perturbation gives this phenotype (1):
- sol (small optic lobes): sol<1> PMID:16592962
